STK17B (serine/threonine kinase 17b)
Homo sapiens, KEA3, ARCHS4.coexp library

Content: genes co-expressed with the kinase across public RNA-seq samples

Co-expressed genes (300):
ACAP1, ADAM19, ADCY7, ADGRE5, AKAP13, AKNA, ALOX5AP, ANKRD44, ANXA2R, AOAH, APBB1IP, APOBEC3C, APOBEC3D, APOBEC3G, APOL2, APOL3, APOL6, ARAP2, ARHGAP15, ARHGAP25, ARHGAP30, ARHGAP45, ARHGAP9, ARHGDIB, ARHGEF3,
ARPC2, ATM, B2M, BTG1, BTN3A1, BTN3A3, CARD8, CASP1, CASP4, CASP8, CCDC69, CCDC88C, CCL5, CCR2, CD2, CD200R1, CD247, CD27, CD28, CD37, CD3D, CD3E, CD3G, CD48, CD5,
CD52, CD53, CD6, CD69, CD7, CD8A, CD96, CDC14A, CDC42SE1, CDC42SE2, CEACAM21, CKLF, CLEC2B, CLEC2D, CLEC7A, CNOT6L, CORO1A, CRLF3, CST7, CTSS, CTSW, CXCR3, CXCR4, CXCR6, CYLD,
CYTH1, CYTH4, CYTIP, DAZAP2, DEF6, DENND2D, DOCK10, DOCK11, DOCK2, DOCK8, DOK2, DPYD, DTX3L, ELF1, EMB, EMP3, ENTPD1, ERAP2, ERN1, ETS1, EVI2A, EVI2B, FCMR, FGD3, FLI1,
FLT3LG, FNBP1, FXYD5, FYB1, GBP2, GBP5, GIMAP1, GIMAP1-GIMAP5, GIMAP2, GIMAP4, GIMAP5, GIMAP6, GIMAP7, GLIPR1, GMFG, GNLY, GPR171, GPR174, GPR65, GPRIN3, GPSM3, GRB2, GVINP1, GZMA, GZMB,
HAVCR2, HCLS1, HCST, HLA-A, HLA-E, ICAM3, ICOS, IGFLR1, IKZF1, IL10RA, IL12RB1, IL16, IL27RA, IL2RA, IL2RB, IL2RG, IL32, IL7R, INPP5D, IRF1, IRF2, ITGA4, ITGAL, ITK, JAK3,
JAML, KLF6, KLRB1, KLRC1, KLRC2, KLRC4-KLRK1, KLRD1, KLRK1, LAPTM5, LAT, LCK, LCP1, LCP2, LIMD2, LPXN, LRRK2, LSP1, LTB, LY9, LYST, MAP3K1, MAP4K1, MAT2B, MBNL1, MCL1,
MEFV, MGAT4A, MOB1A, MPZL3, MYL12A, MYO1G, NCR3, NIBAN1, NKG7, NLRC3, NLRC5, OGT, OSTF1, OXNAD1, P2RY10, P2RY8, PAG1, PARP14, PARP8, PARVG, PCED1B, PIK3CD, PIK3CG, PIK3IP1, PIM2,
PLEKHA2, PRKCH, PSD4, PSMB10, PSMB8, PSMB9, PSME1, PSME2, PSTPIP1, PTGER4, PTPN22, PTPN6, PTPN7, PTPRC, PTPRCAP, PYHIN1, RAB27A, RAB8B, RAC2, RASA2, RASAL3, RASGRP1, RASSF2, RASSF3, RASSF5,
RBL2, RCSD1, RESF1, RHOF, RHOH, RIPOR2, RNF125, RNF149, RNF168, RNF213, RORA, RUNX2, S100A4, SAMSN1, SASH3, SCML4, SELL, SELPLG, SEMA4D, SEPTIN1, SH2D1A, SH2D2A, SH3BGRL3, SIRPG, SIT1,
SKAP1, SLA, SLAMF6, SLFN12L, SLFN5, SMCHD1, SNRK, SNX20, SP100, SP110, SP140, SRGN, SSH2, STK10, STK4, SUSD6, TAGAP, TAP1, TAPBP, TBC1D10C, TCF7, TESPA1, THEMIS, TIGIT, TLR1,
TMC8, TMEM154, TMSB4X, TNFAIP3, TNFAIP8, TNFRSF18, TRAC, TRAF3IP3, TRANK1, TRAT1, TRBC1, TRBC2, TRGC2, TRIM22, TRIM38, TSC22D3, TTC39C, TXK, TXNIP, UBASH3A, USP15, WIPF1, ZAP70, ZC3HAV1, ZNF101
